# cysteine-type endopeptidase activator activity involved in apoptotic process (GO:0008656)

Organism: Caenorhabditis elegans
Source: WormEnrichr library GO Molecular Function 2018
Set type: genes annotated to a Gene Ontology molecular function

Genes (14):
C32B5.13, C32B5.7, ced-3, ced-4, cpl-1, K02E7.10, R07E3.1, R09F10.1, tag-329, Y113G7B.15, Y51A2D.1, Y51A2D.8, Y71H2AM.25, Y71H2AR.2
